Gene set: TANK
Organism: Homo sapiens
Source: Harmonizome dataset NURSA Protein-Protein Interactions
Set type: interacting protein
Association: protein-protein associations by co-occurrence of proteins in complexes recovered using IP-MS
Measurement: protein complex by immuno-precipitation followed by mass spectrometry
TRAF family member-associated NFKB activator. The TRAF (tumor necrosis factor receptor-associated factor) family of proteins associate with and transduce signals from members of the tumor necrosis factor receptor superfamily. The protein encoded by this gene is found in the cytoplasm and can bind to TRAF1, TRAF2, or TRAF3, thereby inhibiting TRAF function by sequestering the TRAFs in a latent state in the cytoplasm. For example, the protein encoded by this gene can block TRAF2 binding to LMP1, the Epstein-Barr virus transforming protein, and inhibit LMP1-mediated NF-kappa-B activation. Three alternatively spliced transcript variants encoding different isoforms have been found for this gene. [provided by RefSeq, Nov 2010] (NCBI Entrez Gene Database, 10010)
Link: http://www.ncbi.nlm.nih.gov/gene/10010

Genes (1):
- TBK1 (TANK binding kinase 1)
